Organism: Mus musculus
Source: Gene Ontology annotations
Aspect: molecular function
Evidence codes: IEA electronic annotation; IMP mutant phenotype; ISO sequence orthology

Genes annotated directly (2):
- Slc27a2 (solute carrier family 27 (fatty acid transporter), member 2): enables, IEA
- Slc27a5 (solute carrier family 27 (fatty acid transporter), member 5): enables, IMP PMID:16618417; IEA; ISO

GO term: cholate-CoA ligase activity
Catalysis of the reactions: (1) ATP + cholate + CoA = AMP + diphosphate + choloyl-CoA and (2) ATP + (25R)-3alpha,7alpha,12alpha-trihydroxy-5beta-cholestan-26-oate + CoA = AMP + diphosphate + (25R)-3alpha,7alpha,12alpha-trihydroxy-5beta-cholestanoyl-CoA. This reaction is the first step in the conjugation of bile acids with amino acids, converting bile acids into their acyl-CoA thioesters. Chenodeoxycholate, deoxycholate, lithocholate and trihydroxycoprostanoate can also act as substrates.
Identifier: GO:0047747
Synonyms: 3-alpha,7-alpha,12-alpha-trihydroxy-5-beta-cholestanate-CoA ligase activity
Parent terms: is a CoA-ligase activity
